protein kinase B binding
Rattus norvegicus, Gene Ontology annotations

Binding to protein kinase B, an intracellular kinase that is important in regulating glucose metabolism.

Identifier: GO:0043422
Synonyms: Akt binding; PKB binding
Parent terms: is a protein kinase binding
Aspect: molecular function
Evidence codes: IBA biological aspect of ancestor; IDA direct assay; IEA electronic annotation; IPI physical interaction; ISO sequence orthology; ISS sequence or structural similarity

Genes annotated directly (17):
- Ankrd2 (ankyrin repeat domain 2): enables, IEA; ISO
- Appl1 (adaptor protein, phosphotyrosine interacting with PH domain and leucine zipper 1): enables, IBA; ISO
- Arrb2 (arrestin, beta 2): enables, ISO
- Bad (BCL2-associated agonist of cell death): enables, IPI with Akt1 PMID:15120593
- Bcl10 (BCL10, immune signaling adaptor): enables, ISS; IBA; IEA; ISO
- Ccdc88a (coiled-coil and HOOK domain protein 88A): enables, ISO
- Cdc37 (cell division cycle 37, HSP90 cochaperone): enables, IPI with RGD:735336 PMID:16335536
- Npm1 (nucleophosmin 1): enables, IDA PMID:18931307
- Pde3b (phosphodiesterase 3B): enables, ISS; ISO
- Pink1 (PTEN induced kinase 1): enables, IEA; ISO
- Ppp2ca (protein phosphatase 2 catalytic subunit alpha): enables, IPI with Akt1 PMID:11884620
- Rara (retinoic acid receptor, alpha): enables, IEA; ISO
- Rasa1 (RAS p21 protein activator 1): enables, IPI with Akt1 PMID:14707121
- Sirt1 (sirtuin 1): enables, IDA PMID:23475611
- Srsf1 (serine and arginine rich splicing factor 1): enables, IPI with Akt2 PMID:15684423
- Srsf5 (serine and arginine rich splicing factor 5): enables, IPI with Akt2 PMID:15684423
- Traf6 (TNF receptor associated factor 6): enables, ISO
